positive regulation of mast cell chemotaxis (GO:0060754)
Rattus norvegicus, miEAA, GO Annotations indirect mature

microRNAs (4):
- rno-miR-203a-3p
- rno-miR-29a-3p
- rno-miR-29b-3p
- rno-miR-150-5p
